Organism: Candidozyma auris
Source: Gene Ontology annotations
Aspect: cellular component
Evidence codes: IEA electronic annotation

Genes annotated directly: located in, IEA (8):
B9J08_000155, B9J08_001009, B9J08_002472, B9J08_003381, B9J08_004258, B9J08_004853, B9J08_004934, B9J08_005053

Further genes annotated to more specific terms (26):
B9J08_001141, B9J08_003034, B9J08_003424, B9J08_003969, CJI97_004054, B9J08_001348, B9J08_003757, B9J08_000133, B9J08_004086, B9J08_005202, B9J08_003398, B9J08_000130, CJI97_002773, CJI97_002797, CJI97_005285, B9J08_002720, CJI97_000135, B9J08_004970, B9J08_000074, B9J08_001040, B9J08_002403, B9J08_001868, CJI97_000623, B9J08_001435, CJI97_000452,
CJI97_000802

GO term: condensed chromosome, centromeric region
The region of a condensed chromosome that includes the centromere and associated proteins, including the kinetochore. In monocentric chromosomes, this region corresponds to a single area of the chromosome, whereas in holocentric chromosomes, it is evenly distributed along the chromosome.
Identifier: GO:0000779
Synonyms: condensed chromosome, centric region
Parent terms: is a chromosome, centromeric region; part of condensed chromosome
Child terms with annotated genes: kinetochore (30)
